# SP-600125

Organism: Homo sapiens
Source: Harmonizome dataset DGIdb Drug Targets 2026
Set type: drug
Association: protein-drug associations by data aggregation and curation
Measurement: association by data aggregation

Genes (89):
PBK, CSNK1G3, MATK, FES, PIM2, DAPK3, NEK4, PHKG2, CSNK1G2, STK3, HIPK4, DYRK3, SGK2, CLK2, FER, NEK2, CAMK2D, HIPK2, MELK, BRSK1, CSNK1A1, STK17A, CAMK2B, CAMK2G, MKNK2,
CSNK2A1, CDC7, MARK3, MAPK10, CSNK1D, MAP3K20, PIM3, PRKCG, MAP4K2, PDPK1, TYRO3, FRK, MINK1, SLK, TAOK1, GSK3A, PRKD2, PLK4, DYRK1A, RPS6KA3, PRKD3, IRAK4, MAPK9, MAP4K4, CHEK2,
RPS6KB1, AURKB, BLK, ROCK1, LYN, CHEK1, PIM1, CLK4, SYK, ROCK2, NTRK3, ERBB4, CDK5, MAPK8, NTRK2, INSR, GSK3B, LCK, TYK2, CDK1, CSF1R, NTRK1, RET, FLT4, FLT1,
FGFR3, CDK2, MET, KIT, FGFR1, HIF1A, POLB, MAPK1, KDR, FLT3, ALDH1A1, CYP1A2, CYP2D6, CYP3A4

Link: https://dgidb.org/results?searchType=drug&searchTerms=SP-600125
